Organism: Danio rerio
Source: Alliance of Genome Resources curated wild-type expression
Aspect: zebrafish anatomy

Genes expressed here (10):
- etv5b (ETS variant transcription factor 5b): (Hatching:Long-pec, RNA in situ) PMID:17011755
- fgfrl1a (fibroblast growth factor receptor like 1a): (Hatching:Long-pec, RNA in situ) PMID:17011755
- bmp4 (bone morphogenetic protein 4): (Pharyngula:Prim-5, RNA in situ) PMID:22031546
- runx2b (RUNX family transcription factor 2b): (Hatching:Long-pec, RNA in situ) PMID:17011755
- gdf5 (growth differentiation factor 5): (Larval:Protruding-mouth, RNA in situ) PMID:19948063
- edn1 (endothelin 1): (Pharyngula:Prim-5, RNA in situ) PMID:22031546; (Pharyngula:Prim-25, RNA in situ) PMID:22031546
- dlx2a (distal-less homeobox 2a): (Hatching:Long-pec, RNA in situ) PMID:17011755; (Hatching:Long-pec, RNA in situ) PMID:17704304
- sox9a (SRY-box transcription factor 9a): (Hatching:Pec-fin, RNA in situ) PMID:17011755
- nkx3-2 (NK3 homeobox 2): (Hatching:Long-pec, RNA in situ) PMID:17166927
- gsc (goosecoid): (Hatching:Long-pec, RNA in situ) PMID:17574232; (Pharyngula:High-pec, RNA in situ) PMID:17166927

Further genes annotated to more specific terms (71):
- col5a1 (collagen type V alpha 1 chain)
- cnmd (chondromodulin)
- col11a2 (collagen, type XI, alpha 2)
- dlx4a (distal-less homeobox 4a)
- spp1 (secreted phosphoprotein 1)
- xylt1 (xylosyltransferase I)
- runx2a (RUNX family transcription factor 2a)
- ihha (Indian hedgehog signaling molecule a)
- bmp3 (bone morphogenetic protein 3)
- col1a1a (collagen, type I, alpha 1a)
- col1a2 (collagen, type I, alpha 2)
- col22a1 (collagen, type XXII, alpha 1)
- foxe1 (forkhead box E1)
- cog4 (component of oligomeric golgi complex 4)
- dlx5a (distal-less homeobox 5a)
- barx1 (BARX homeobox 1)
- sox9b (SRY-box transcription factor 9b)
- gli3 (GLI family zinc finger 3)
- mmp9 (matrix metallopeptidase 9)
- bmper (BMP binding endothelial regulator)
- sparc (secreted protein, acidic, cysteine-rich (osteonectin))
- fam20b (FAM20B glycosaminoglycan xylosylkinase)
- polr1c (RNA polymerase I and III subunit C)
- dlx3b (distal-less homeobox 3b)
- gnav1 (guanine nucleotide binding protein (G protein) alpha v1)
- mb (myoglobin)
- fgfr3 (fibroblast growth factor receptor 3)
- dym (dymeclin)
- lgr6 (leucine rich repeat containing G protein-coupled receptor 6)
- ptgdsb.1 (prostaglandin D2 synthase b, tandem duplicate 1)
- bglap (bone gamma-carboxyglutamate protein)
- matn1 (matrilin 1)
- nfybb (nuclear transcription factor Y, beta b)
- fgfr2 (fibroblast growth factor receptor 2)
- col2a1b (collagen, type II, alpha 1b)
- shox (shox homeobox)
- lgr4 (leucine rich repeat containing G protein-coupled receptor 4)
- sgms2a (sphingomyelin synthase 2a)
- dlx4b (distal-less homeobox 4b)
- pkd1l2a (polycystic kidney disease 1 like 2a)
- ptch1 (patched 1)
- brpf1 (bromodomain and PHD finger containing, 1)
- col11a1a (collagen, type XI, alpha 1a)
- ihhb (Indian hedgehog signaling molecule b)
- dlx1a (distal-less homeobox 1a)
- adam12b (ADAM metallopeptidase domain 12b)
- lmna (lamin A)
- sp7 (Sp7 transcription factor)
- cyp26b1 (cytochrome P450 family 26 subfamily B member 1)
- dlx6a (distal-less homeobox 6a)
- panx3 (pannexin 3)
- nos2b (nitric oxide synthase 2b, inducible)
- hdac4 (histone deacetylase 4)
- col10a1a (collagen, type X, alpha 1a)
- sost (sclerostin)
- cacna1c (calcium voltage-gated channel subunit alpha1 C)
- col2a1a (collagen, type II, alpha 1a)
- dlx2b (distal-less homeobox 2b)
- tcf7 (transcription factor 7)
- creb3l2 (cAMP responsive element binding protein 3 like 2)
- col11a1b (collagen, type XI, alpha 1b)
- frk (fyn related Src family tyrosine kinase)
- ptch2 (patched 2)
- acana (aggrecan a)
- ucmaa (upper zone of growth plate and cartilage matrix associated a)
- pthlha (parathyroid hormone-like hormone a)
- sgms2b (sphingomyelin synthase 2b)
- mkxa (mohawk homeobox a)
- mustn1b (musculoskeletal, embryonic nuclear protein 1b)
- disc1 (DISC1 scaffold protein)
- uxs1 (UDP-glucuronate decarboxylase 1)

Structure: ventral hyoid arch
Identifier: ZFA:0001402
Synonyms: ventral visceral arch 2
Parent terms: is a anatomical entity; is a anatomical cluster; part of pharyngeal arch 2 skeleton
Child terms with annotated genes: branchiostegal ray (19); ceratohyal bone (11); ceratohyal cartilage (63); basihyal cartilage (8)
